estrogen metabolic process
Caenorhabditis elegans, Gene Ontology annotations

The chemical reactions and pathways involving estrogens, C18 steroid hormones that can stimulate the development of female sexual characteristics. Also found in plants.

Identifier: GO:0008210
Synonyms: estrogen metabolism; oestrogen metabolic process; oestrogen metabolism
Parent terms: is a steroid metabolic process; is a hormone metabolic process
Aspect: biological process
Evidence codes: IBA biological aspect of ancestor; IEA electronic annotation; IMP mutant phenotype

Genes annotated directly (4):
- dhs-11 ((3R)-3-hydroxyacyl-CoA dehydrogenase;Estradiol 17-beta-dehydrogenase 8-like): involved in, IEA
- ard-1 (3-hydroxyacyl-CoA dehydrogenase;3-hydroxyacyl-CoA dehydrogenase type-2): involved in, IBA
- let-767 (Very-long-chain 3-oxooacyl-coA reductase let-767): involved in, IMP PMID:12905072
- dhs-25 ((3R)-3-hydroxyacyl-CoA dehydrogenase): involved in, IEA
